Intestinal immune network for IgA production
Mus musculus, miEAA, KEGG mature

microRNAs (100):
mmu-miR-1897-5p, mmu-miR-876-5p, mmu-miR-466c-3p, mmu-miR-654-3p, mmu-miR-471-3p, mmu-miR-5098, mmu-miR-3102-3p, mmu-miR-297c-5p, mmu-miR-669m-5p, mmu-miR-150-5p, mmu-miR-466h-5p, mmu-miR-706, mmu-miR-181a-5p, mmu-miR-712-5p, mmu-miR-297b-3p, mmu-miR-134-5p, mmu-miR-146a-5p, mmu-miR-466d-5p, mmu-miR-466i-5p, mmu-miR-466k, mmu-let-7i-5p, mmu-miR-207, mmu-miR-466b-3p, mmu-miR-27a-3p, mmu-miR-1953,
mmu-miR-1198-5p, mmu-miR-466n-3p, mmu-miR-3473c, mmu-miR-106b-5p, mmu-miR-338-5p, mmu-miR-669m-3p, mmu-miR-3108-5p, mmu-miR-764-5p, mmu-let-7b-5p, mmu-miR-674-5p, mmu-miR-466l-3p, mmu-miR-758-3p, mmu-miR-93-5p, mmu-miR-30b-5p, mmu-miR-98-5p, mmu-miR-511-3p, mmu-miR-212-5p, mmu-miR-106a-5p, mmu-miR-466p-5p, mmu-miR-466a-3p, mmu-miR-1b-5p, mmu-miR-19b-3p, mmu-miR-542-3p, mmu-miR-337-3p, mmu-miR-124-3p,
mmu-miR-155-5p, mmu-miR-27b-3p, mmu-miR-203-3p, mmu-miR-1903, mmu-miR-29b-2-5p, mmu-miR-466j, mmu-miR-466e-5p, mmu-miR-467g, mmu-miR-223-3p, mmu-miR-3473d, mmu-miR-1958, mmu-miR-466a-5p, mmu-miR-17-5p, mmu-miR-5108, mmu-miR-15a-5p, mmu-miR-297b-5p, mmu-miR-340-5p, mmu-miR-331-5p, mmu-miR-466m-5p, mmu-miR-466m-3p, mmu-miR-466e-3p, mmu-miR-466n-5p, mmu-miR-466i-3p, mmu-miR-1187, mmu-miR-362-3p,
mmu-let-7e-5p, mmu-miR-20a-5p, mmu-miR-466l-5p, mmu-miR-3969, mmu-miR-142a-3p, mmu-miR-34b-5p, mmu-miR-9-5p, mmu-miR-466p-3p, mmu-miR-297a-5p, mmu-miR-140-5p, mmu-miR-210-3p, mmu-miR-142a-5p, mmu-miR-466o-3p, mmu-miR-130b-3p, mmu-miR-5101, mmu-miR-329-3p, mmu-miR-410-5p, mmu-miR-149-5p, mmu-miR-466d-3p, mmu-miR-16-5p, mmu-miR-743b-3p, mmu-miR-743a-3p, mmu-miR-181b-5p, mmu-miR-101a-3p, mmu-miR-20b-5p
